Gene list: MAF1
Species: Homo sapiens
Database: Harmonizome dataset Pathway Commons Protein-Protein Interactions
Description: MAF1 homolog (S. cerevisiae). This gene encodes a protein that is similar to Maf1, a Saccharomyces cerevisiae protein highly conserved in eukaryotic cells. Yeast Maf1 is a negative effector of RNA polymerase III (Pol III). It responds to changes in the cellular environment and represses pol III transcription. Biochemical studies identified the initiation factor TFIIIB as a target for Maf1-dependent repression. [provided by RefSeq, Jul 2008] (NCBI Entrez Gene Database, 84232)
Link: http://www.ncbi.nlm.nih.gov/gene/84232
Set type: interacting protein
Association: protein-protein associations from low-throughput or high-throughput protein-protein interaction data
Measurement: association by data aggregation

Genes (9):
ARMCX3 CCND3 CSNK2A1 CSNK2A2 LAMTOR5 MTOR NUDT3 SUMO2 UBC
